Organism: Mus musculus
Source: miEAA, GO Annotations indirect mature

microRNAs (16):
mmu-miR-136-5p, mmu-miR-149-5p, mmu-miR-153-3p, mmu-miR-17-5p, mmu-miR-1892, mmu-miR-190a-5p, mmu-miR-19b-3p, mmu-miR-26a-5p, mmu-miR-297a-5p, mmu-miR-301b-3p, mmu-miR-30e-5p, mmu-miR-340-5p, mmu-miR-362-5p, mmu-miR-425-5p, mmu-miR-5120, mmu-miR-9-5p

microRNA set: clathrin light chain binding (GO:0032051)
